EGFR (Homo sapiens): relations recorded in curated interaction databases (part 2 of 3)

EGFR interacts with GSTP1 (BioGRID) [PMID 19254954, 26429914]; GSTT1 (IntAct/BioGRID) [PMID 24189400]; H1-10 (IntAct/BioGRID) [PMID 24189400, 24797263]; H1-4 (IntAct) [PMID 15657067]; H2AC1 (IntAct/BioGRID) [PMID 24189400]; H2AC18 (BioGRID) [PMID 26320552, 28065597]; H2AC19 (BioGRID) [PMID 26320552, 28065597]; H2AX (BioGRID) [PMID 21704408, 28065597]; H2BC10 (IntAct) [PMID 15657067]; H2BC4 (IntAct) [PMID 15657067]; H2BC6 (IntAct) [PMID 15657067]; H2BC7 (IntAct) [PMID 15657067]; H2BC8 (IntAct) [PMID 15657067]; H3-4 (HPRD) [PMID 12577067]; H3C1 (IntAct) [PMID 12577067]; H3C10 (IntAct) [PMID 12577067]; H3C11 (IntAct) [PMID 12577067]; H3C12 (IntAct) [PMID 12577067]; H3C2 (IntAct) [PMID 12577067]; H3C3 (IntAct) [PMID 12577067]; H3C4 (IntAct) [PMID 12577067]; H3C6 (IntAct) [PMID 12577067]; H3C7 (IntAct) [PMID 12577067]; H3C8 (IntAct) [PMID 12577067]; H4C1 (IntAct) [PMID 24189400].
EGFR interacts with H4C11 (IntAct) [PMID 24189400]; H4C12 (IntAct) [PMID 24189400]; H4C13 (IntAct) [PMID 24189400]; H4C14 (IntAct) [PMID 24189400]; H4C15 (IntAct) [PMID 24189400]; H4C16 (IntAct) [PMID 24189400]; H4C2 (IntAct) [PMID 24189400]; H4C3 (IntAct) [PMID 24189400]; H4C4 (IntAct) [PMID 24189400]; H4C5 (IntAct) [PMID 24189400]; H4C6 (IntAct) [PMID 24189400]; H4C8 (IntAct) [PMID 24189400]; H4C9 (IntAct) [PMID 24189400]; HADHB (BioGRID) [PMID 24797263]; HBA1 (BioGRID) [PMID 23956138]; HBA2 (BioGRID) [PMID 23956138]; HBEGF (IntAct/BioGRID/HPRD) [PMID 9135143, 12725245, 15358134, 28988771]; HCFC1 (BioGRID) [PMID 18271526]; HCK (IntAct/BioGRID) [PMID 23397142, 24658140, 25402006, 31980649]; HDAC1 (BioGRID) [PMID 28065597]; HDAC6 (IntAct/BioGRID) [PMID 20029029, 20133936, 24658140, 25402006, 31980649, 35676659]; HDAC7 (IntAct/BioGRID) [PMID 24658140, 25402006, 31980649]; HDGF (BioGRID) [PMID 28065597]; HEATR1 (IntAct/BioGRID) [PMID 35384245]; HEATR3 (IntAct/BioGRID) [PMID 23956138, 25754235, 34591642].
EGFR interacts with HEATR4 (BioGRID) [PMID 28065597]; HECW2 (BioGRID) [PMID 28065597]; HELLS (BioGRID) [PMID 24797263]; HEMGN (IntAct/BioGRID) [PMID 24412244]; HERC1 (BioGRID) [PMID 28065597]; HERC2 (BioGRID) [PMID 28065597]; HEXB (BioGRID) [PMID 35384245]; HEXD (BioGRID) [PMID 28065597]; HEXIM1 (IntAct/BioGRID) [PMID 20029029, 31980649]; HFE (BioGRID) [PMID 33961781]; HGS (IntAct/DIP/BioGRID/HPRD) [PMID 12953068, 15212941, 18508924, 20308550, 23153581, 23477725 and 4 more]; HIP1 (BioGRID) [PMID 17440072, 23836884]; HK1 (BioGRID) [PMID 24797263]; HK2 (BioGRID) [PMID 24797263]; HKDC1 (BioGRID) [PMID 25754235]; HLA-A (IntAct/BioGRID) [PMID 24189400, 24797263]; HLA-B (BioGRID) [PMID 28065597]; HLA-C (BioGRID) [PMID 35384245]; HLA-H (IntAct/BioGRID) [PMID 35384245]; HMGA1 (BioGRID) [PMID 28065597]; HMGA2 (IntAct/BioGRID) [PMID 35384245]; HMGB1 (BioGRID) [PMID 28065597]; HMGB2 (BioGRID) [PMID 28065597]; HMGCS1 (BioGRID) [PMID 19953087]; HMGN2 (BioGRID) [PMID 28065597].
EGFR interacts with HNRNPA1 (IntAct/BioGRID) [PMID 31980649]; HNRNPA1L2 (IntAct/BioGRID) [PMID 31980649]; HNRNPA2B1 (BioGRID) [PMID 26320552]; HNRNPA3 (BioGRID) [PMID 26320552]; HNRNPAB (BioGRID) [PMID 26320552]; HNRNPF (IntAct) [PMID 15657067]; HNRNPH1 (IntAct/BioGRID) [PMID 15657067, 18271526, 24189400]; HNRNPK (IntAct/BioGRID) [PMID 15657067, 28065597]; HNRNPL (BioGRID) [PMID 28611215]; HOOK1 (BioGRID) [PMID 35384245]; HOOK2 (BioGRID) [PMID 23956138]; HOXC10 (IntAct/BioGRID/HPRD) [PMID 16799092]; HPN (BioGRID) [PMID 19911255]; HRAS (IntAct/BioGRID) [PMID 30194290, 30639242]; HRNR (BioGRID) [PMID 28065597]; HSD11B1 (BioGRID) [PMID 28065597]; HSD17B10 (BioGRID) [PMID 24797263]; HSD17B12 (BioGRID) [PMID 23956138]; HSH2D (BioGRID) [PMID 22973453]; HSP90AA1 (BIND/IntAct/BioGRID) [PMID 12006493, 12471035, 16024644, 16849543, 20029029, 23956138 and 5 more]; HSP90AB1 (IntAct/BioGRID) [PMID 12471035, 15657067, 20029029, 22939624, 23956138, 24189400 and 3 more]; HSP90AB3P (IntAct/BioGRID) [PMID 31980649]; HSP90B1 (IntAct/BioGRID) [PMID 12471035, 20029029, 28065597, 31980649, 34635651]; HSPA12A (BioGRID) [PMID 35384245]; HSPA1A (IntAct/BioGRID) [PMID 15657067, 20029029, 24189400, 24658140, 25241761, 25402006 and 2 more].
EGFR interacts with HSPA1B (IntAct/BioGRID) [PMID 15657067, 20029029, 24189400, 24658140, 25241761, 25402006 and 2 more]; HSPA1L (IntAct) [PMID 24189400]; HSPA2 (IntAct/BioGRID) [PMID 23956138, 24189400]; HSPA4 (IntAct/BioGRID) [PMID 12006493, 18271526, 20029029, 24658140, 25402006, 31980649]; HSPA4L (IntAct/BioGRID) [PMID 35384245]; HSPA5 (IntAct/BioGRID) [PMID 12471035, 15657067, 23956138, 24189400, 28065597]; HSPA7 (BioGRID) [PMID 20029029, 24189400, 24658140, 25241761, 25402006, 31980649 and 1 more]; HSPA8 (IntAct/BioGRID) [PMID 12471035, 15657067, 20029029, 23956138, 24189400, 24658140 and 3 more]; HSPA9 (IntAct/BioGRID) [PMID 15657067, 20029029, 24189400, 28065597, 31980649]; HSPB1 (IntAct/BioGRID) [PMID 15657067, 23397142, 24189400]; HSPD1 (IntAct) [PMID 15657067, 31585087]; HSPH1 (IntAct/BioGRID) [PMID 35384245]; HTATSF1 (BioGRID) [PMID 28065597]; HTR3A (IntAct/BioGRID) [PMID 28514442]; HTT (BioGRID/HPRD) [PMID 9079622]; HUWE1 (BioGRID) [PMID 24797263, 32017279]; HYCC2 (BioGRID) [PMID 28065597]; HYOU1 (IntAct/BioGRID) [PMID 24797263, 34591612, 35384245]; IARS1 (BioGRID) [PMID 23956138, 24797263]; IARS2 (IntAct/BioGRID) [PMID 34591612]; ICAM1 (IntAct/BioGRID/HPRD) [PMID 16799092]; IDH2 (BioGRID) [PMID 24797263]; IDH3A (BioGRID) [PMID 24797263]; IDH3B (BioGRID) [PMID 24797263]; IDH3G (BioGRID) [PMID 28065597].
EGFR interacts with IFI16 (BioGRID) [PMID 25754235]; IFI35 (BIND) [PMID 15652750]; IFIT5 (BioGRID) [PMID 24797263]; IFNA1 (IntAct) [PMID 31585087]; IFNA13 (IntAct) [PMID 31585087]; IGF1R (BioGRID) [PMID 17047074, 17307140]; IGF2R (BioGRID) [PMID 35384245]; IGFBP2 (BioGRID) [PMID 25893308]; IGFBP3 (IntAct) [PMID 23178489]; IGLL5 (BioGRID) [PMID 28065597]; IKBKG (IntAct/BioGRID) [PMID 24658140, 25402006, 31980649]; IL13RA2 (BioGRID) [PMID 29203859]; IL1RAPL2 (BioGRID) [PMID 28065597]; IL5RA (BioGRID) [PMID 10823900]; IL6ST (BioGRID) [PMID 35384245]; ILF2 (IntAct/BioGRID) [PMID 24780295]; ILF3 (IntAct/BioGRID) [PMID 24780295]; ILKAP (IntAct/BioGRID) [PMID 28065597]; ILVBL (IntAct/BioGRID) [PMID 24189400, 24797263]; IMMT (BioGRID) [PMID 24797263]; INCENP (BioGRID) [PMID 28065597]; ING4 (BioGRID) [PMID 28065597]; INPPL1 (IntAct/BioGRID/HPRD) [PMID 11349134, 19713535, 19770167, 22973453, 31585087]; INSR (BioGRID) [PMID 35384245]; IPO11 (BioGRID) [PMID 23956138, 24797263].
EGFR interacts with IPO13 (BioGRID) [PMID 23956138]; IPO4 (BioGRID) [PMID 23956138]; IPO5 (BioGRID) [PMID 23956138, 25754235]; IPO7 (BioGRID) [PMID 23956138, 25754235]; IPO8 (BioGRID) [PMID 23956138]; IPO9 (BioGRID) [PMID 23956138, 25754235]; IQGAP1 (IntAct/BioGRID) [PMID 12577067, 19114553, 21349850]; IQGAP3 (BioGRID) [PMID 23956138]; IRAK1 (BioGRID) [PMID 28065597]; IRS1 (IntAct/BioGRID) [PMID 16273093]; IRS2 (BioGRID) [PMID 18271526]; IRS4 (IntAct/BioGRID) [PMID 16273093, 24797263]; IST1 (IntAct) [PMID 24953135]; ITCH (BioGRID) [PMID 24797263, 33762435]; ITGA2 (BioGRID) [PMID 31641961]; ITGA5 (BioGRID/HPRD) [PMID 10888683, 31641961]; ITGAV (BioGRID) [PMID 35384245]; ITGB1 (BioGRID) [PMID 23595626, 31641961]; ITGB2 (IntAct/BioGRID) [PMID 24658140, 25402006, 31980649]; ITGB4 (IntAct/BioGRID) [PMID 11684709, 24189400]; ITIH2 (IntAct/BioGRID) [PMID 23956138, 35384245]; ITK (IntAct/BioGRID) [PMID 24658140, 25402006, 31980649]; ITPA (BioGRID) [PMID 24797263]; ITSN1 (IntAct/BioGRID) [PMID 16914641, 35384245]; ITSN2 (IntAct/BioGRID) [PMID 24658140, 25402006, 31980649, 35384245].
EGFR interacts with JAK1 (BioGRID) [PMID 18271526]; JAK2 (IntAct/BioGRID/HPRD) [PMID 9363897, 10358079, 16273093, 23838182, 24240702]; JPH1 (IntAct/BioGRID) [PMID 35384245]; JPT1 (BioGRID) [PMID 28065597]; JUN (BioGRID) [PMID 31444232]; JUP (IntAct/BioGRID) [PMID 9535896, 14517306, 24658140, 24797263, 25402006, 31980649 and 1 more]; KATNBL1 (BioGRID) [PMID 28065597]; KBTBD7 (BioGRID) [PMID 28065597]; KCNJ15 (IntAct) [PMID 31585087]; KCNJ2 (IntAct) [PMID 32541000]; KCNK3 (IntAct) [PMID 36012204]; KCNQ1 (BioGRID) [PMID 28065597]; KCTD8 (IntAct) [PMID 31980649]; KCTD9 (IntAct) [PMID 20029029, 31980649]; KCTD9P2 (BioGRID) [PMID 20029029]; KEAP1 (BioGRID) [PMID 25628777]; KGD4 (BioGRID) [PMID 36736316]; KIAA1217 (BioGRID) [PMID 28065597]; KIDINS220 (IntAct/BioGRID) [PMID 35384245]; KIF14 (BioGRID) [PMID 31586073]; KIF16B (BioGRID) [PMID 35384245]; KIF1A (BioGRID) [PMID 24797263, 28065597]; KIF2A (IntAct) [PMID 31585087]; KPNA1 (IntAct) [PMID 20692258]; KPNB1 (IntAct/BioGRID) [PMID 15657067, 23956138, 24797263].
EGFR interacts with KRAS (IntAct/BioGRID) [PMID 12783862, 30194290, 30639242, 34079125]; KRT1 (IntAct/BioGRID) [PMID 15657067, 28065597]; KRT10 (BioGRID) [PMID 28065597]; KRT14 (IntAct) [PMID 15657067]; KRT16 (BioGRID) [PMID 28065597]; KRT17 (IntAct/HPRD) [PMID 12577067, 15657067]; KRT18 (BioGRID/HPRD) [PMID 12577067, 26320552]; KRT2 (BioGRID) [PMID 28065597]; KRT3 (BioGRID) [PMID 28065597]; KRT5 (IntAct/BioGRID) [PMID 15657067, 28065597]; KRT6A (IntAct) [PMID 15657067]; KRT7 (HPRD) [PMID 12577067]; KRT8 (HPRD) [PMID 12577067]; KRT86 (BioGRID) [PMID 23956138]; KRT9 (BioGRID) [PMID 28065597]; KRTAP10-9 (BioGRID) [PMID 28065597]; KRTAP15-1 (BioGRID) [PMID 28065597]; KRTAP16-1 (BioGRID) [PMID 28065597]; L1CAM (BioGRID) [PMID 22815787]; LAD1 (BioGRID) [PMID 25754235]; LAMB3 (BioGRID) [PMID 25754235]; LAMP1 (IntAct/BioGRID) [PMID 21510942, 24597955, 28986450]; LAMTOR1 (BioGRID) [PMID 34079125]; LANCL1 (BioGRID) [PMID 24797263]; LANCL2 (BioGRID) [PMID 23956138].
EGFR interacts with LAPTM4B (IntAct) [PMID 25594178]; LARP4 (BioGRID) [PMID 24797263]; LAT (IntAct/BioGRID) [PMID 24658140, 25402006, 31980649]; LCA5L (BioGRID) [PMID 28065597]; LCK (BioGRID) [PMID 22973453]; LCP2 (IntAct/BioGRID) [PMID 24658140, 25402006, 31980649]; LDAF1 (BioGRID) [PMID 28065597]; LGALS1 (BioGRID) [PMID 19225046, 23956138, 33961781]; LGALS3 (IntAct/BioGRID) [PMID 19225046, 21258405, 23956138]; LGALS3BP (BioGRID) [PMID 35384245]; LGALS8 (BioGRID) [PMID 23956138]; LIFR (BioGRID) [PMID 35384245]; LIMA1 (IntAct/BioGRID) [PMID 24797263, 31980649]; LIMD1 (IntAct/BioGRID) [PMID 35384245]; LIN7C (IntAct/BioGRID) [PMID 35384245]; LINC01139 (BioGRID) [PMID 26751287]; LINGO1 (IntAct/DIP) [PMID 17726113]; LLGL1 (IntAct/BioGRID) [PMID 35384245]; LMBR1 (BioGRID) [PMID 28065597]; LMNA (IntAct/BioGRID) [PMID 24780295, 26320552]; LONP1 (IntAct/BioGRID) [PMID 24797263, 28065597, 34591612]; LRIG1 (IntAct/BioGRID) [PMID 15282549, 15345710, 16847455, 18542056, 20126551]; LRIG2 (IntAct/BioGRID) [PMID 25353163]; LRIG3 (BioGRID) [PMID 20126551]; LRP1 (IntAct/BioGRID) [PMID 24658140, 25402006, 28065597, 31980649].
EGFR interacts with LRP8 (BioGRID) [PMID 28065597]; LRPPRC (BioGRID) [PMID 24797263]; LRRC31 (BioGRID) [PMID 33005030]; LRRC40 (BioGRID) [PMID 24797263]; LRRC59 (IntAct) [PMID 15657067]; LRRK1 (IntAct/BioGRID) [PMID 24947832, 28065597, 29513927]; LRRTM4 (BioGRID) [PMID 28065597]; LRSAM1 (BioGRID) [PMID 15256501]; LRWD1 (BioGRID) [PMID 24797263]; LSM14A (BioGRID) [PMID 28065597]; LSR (IntAct/BioGRID) [PMID 24797263, 35384245]; LTK (BioGRID) [PMID 7650032]; LTN1 (IntAct/BioGRID) [PMID 23956138, 35384245]; LUC7L2 (IntAct/BioGRID) [PMID 31980649]; LUC7L3 (BioGRID) [PMID 28065597]; LYN (IntAct/BioGRID/HPRD) [PMID 16799092, 22973453, 23764002, 23866081, 24658140, 25402006 and 2 more]; LZTS2 (IntAct/BioGRID) [PMID 27956147]; M6PR (BioGRID) [PMID 35384245]; MAGEA11 (BioGRID) [PMID 28065597]; MAGED2 (BioGRID) [PMID 28065597]; MAP1LC3A (BioGRID) [PMID 22963397]; MAP2K1 (HPRD) [PMID 12556561]; MAP2K2 (BioGRID) [PMID 24797263]; MAP2K3 (BioGRID) [PMID 24797263]; MAP2K4 (BioGRID) [PMID 24797263].
EGFR interacts with MAP3K12 (IntAct/BioGRID) [PMID 20029029, 31980649]; MAP3K14 (BioGRID/HPRD) [PMID 11116146]; MAP3K3 (IntAct/BioGRID) [PMID 24658140, 25402006, 31980649]; MAP3K7 (IntAct/BioGRID) [PMID 35384245]; MAP4 (BioGRID) [PMID 28065597]; MAP4K1 (IntAct/BioGRID/HPRD) [PMID 9346925, 24658140, 25402006, 31980649]; MAP4K4 (IntAct/BioGRID) [PMID 35384245]; MAP4K5 (IntAct/BioGRID) [PMID 25754235, 35384245]; MAPK1 (HPRD) [PMID 12556561, 14612544]; MAPK14 (IntAct/BioGRID) [PMID 7535770, 23397142]; MAPK15 (BioGRID) [PMID 28065597]; MAPK3 (BioGRID) [PMID 24412244]; MAPK8 (IntAct/BioGRID) [PMID 24658140, 25402006, 31980649]; MAPK8IP1 (IntAct/BioGRID) [PMID 16273093]; MAPK8IP2 (IntAct/BioGRID) [PMID 16273093, 24658140, 25402006, 31980649]; MAPK9 (IntAct/BioGRID) [PMID 24658140, 25402006, 31980649]; MAPKAPK3 (IntAct) [PMID 24412244]; MAPT (IntAct/BioGRID) [PMID 24658140, 25402006, 31980649]; MARCKS (BioGRID) [PMID 34079125]; MARK2 (IntAct/BioGRID) [PMID 35384245]; MARS1 (BioGRID) [PMID 23956138]; MAS1 (BioGRID) [PMID 28065597]; MAST1 (IntAct/BioGRID) [PMID 20029029, 31980649]; MAST2 (BioGRID) [PMID 28065597]; MATK (BioGRID) [PMID 9461599].
EGFR interacts with MATR3 (IntAct/BioGRID) [PMID 20029029, 31980649]; MB21D2 (IntAct/BioGRID) [PMID 35384245]; MBIP (IntAct/BioGRID) [PMID 27956147]; MCM3 (IntAct/BioGRID) [PMID 24780295]; MCM4 (IntAct/BioGRID) [PMID 24780295]; MCM5 (IntAct) [PMID 23764002]; MCM6 (IntAct/BioGRID) [PMID 24780295]; MCM7 (IntAct) [PMID 23764002]; MDH1 (IntAct/BioGRID) [PMID 20029029, 31980649]; MEGF6 (IntAct/BioGRID) [PMID 20029029, 31980649]; MET (IntAct/DIP/BioGRID/HPRD) [PMID 10722725, 20624308, 21918175, 23866081, 24189400, 24362532 and 2 more]; MFAP1 (BioGRID) [PMID 28065597]; MFGE8 (BioGRID) [PMID 35384245]; MGARP (IntAct/BioGRID) [PMID 20029029, 31980649]; MGST1 (BioGRID) [PMID 24797263]; MGST2 (BioGRID) [PMID 26320552]; MICAL3 (BioGRID) [PMID 35384245]; MICB (BioGRID) [PMID 28065597]; MICOS10 (BioGRID) [PMID 24797263]; MIER1 (BioGRID) [PMID 28065597]; MIF (IntAct/DIP/BioGRID) [PMID 26280537]; MIR22HG (BioGRID) [PMID 28065597]; MKRN2 (BioGRID) [PMID 32460013]; MLXIPL (BioGRID) [PMID 28065597]; MMP14 (IntAct) [PMID 24189400].
EGFR interacts with MMS19 (BioGRID) [PMID 23956138, 24797263]; MOB4 (IntAct/BioGRID) [PMID 20029029, 31980649]; MON2 (IntAct/BioGRID) [PMID 23956138, 35384245]; MPC2 (BioGRID) [PMID 24797263]; MPL (BioGRID) [PMID 33961781]; MPP1 (IntAct/BioGRID) [PMID 35384245]; MPP7 (IntAct/BioGRID) [PMID 35384245]; MPRIP (IntAct/BioGRID) [PMID 12577067, 35384245]; MPV17 (BioGRID) [PMID 22939629]; MPZL2 (BioGRID) [PMID 28065597]; MRGPRG-AS1 (BioGRID) [PMID 28065597]; MRM3 (BioGRID) [PMID 24797263]; MRPL10 (BioGRID) [PMID 24797263]; MRPL43 (BioGRID) [PMID 28065597]; MRPL9 (BioGRID) [PMID 24797263]; MRTO4 (IntAct/BioGRID) [PMID 24797263, 35384245]; MT-CO2 (BioGRID/HPRD) [PMID 15282306, 19531499, 24797263]; MTBP (BioGRID) [PMID 28065597]; MTCO2P1 (BioGRID) [PMID 19531499]; MTDH (BioGRID) [PMID 22199357]; MTG1 (BioGRID) [PMID 28065597]; MTMR6 (IntAct/BioGRID) [PMID 35384245]; MTMR8 (BioGRID) [PMID 28065597]; MTMR9 (IntAct/BioGRID) [PMID 35384245]; MTOR (BioGRID) [PMID 23956138].
EGFR interacts with MUC1 (BIND/IntAct/BioGRID/HPRD) [PMID 11278868, 11483589, 16983337, 21258405, 24658140, 25402006 and 1 more]; MUC16 (BioGRID) [PMID 28065597]; MUC4 (BioGRID) [PMID 25315821]; MYCBP (BioGRID) [PMID 18271526]; MYCBP2 (BioGRID) [PMID 25754235]; MYH9 (BioGRID) [PMID 22366308]; MYO1B (BioGRID) [PMID 24797263]; MYO1C (BioGRID) [PMID 24797263]; MYO1D (BioGRID) [PMID 24797263]; MYO9A (BioGRID) [PMID 26320552, 28065597]; NAA10 (BioGRID) [PMID 24797263]; NABP2 (BioGRID) [PMID 28065597]; NADSYN1 (BioGRID) [PMID 28065597]; NANS (IntAct/BioGRID) [PMID 24412244]; NBEAL2 (BioGRID) [PMID 23956138]; NCAM1 (BioGRID) [PMID 17995934]; NCAPG (BioGRID) [PMID 24797263]; NCAPG2 (BioGRID) [PMID 23956138]; NCAPH (BioGRID) [PMID 24797263]; NCAPH2 (BioGRID) [PMID 23956138]; NCDN (BioGRID) [PMID 23956138, 25754235]; NCK1 (IntAct/BioGRID/HPRD) [PMID 1333047, 8662998, 9362449, 9843575, 10026169, 16273093 and 4 more]; NCK2 (IntAct/BioGRID/HPRD) [PMID 9737977, 9843575, 10026169, 22973453, 24658140, 25402006 and 1 more]; NCKAP1 (IntAct/BioGRID) [PMID 35384245]; NCL (IntAct/BioGRID) [PMID 24780295, 25261371, 28065597].
EGFR interacts with NCLN (BioGRID) [PMID 24797263]; NCOA7 (IntAct/BioGRID) [PMID 35384245]; NCOR1 (BIND) [PMID 11359909]; NDFIP1 (BioGRID) [PMID 20534535]; NDFIP2 (BioGRID) [PMID 20534535]; NDN (IntAct/BioGRID) [PMID 20029029, 31980649]; NDUFA4 (IntAct/BioGRID) [PMID 24189400, 35384245]; NDUFA9 (BioGRID) [PMID 24797263]; NDUFS1 (BioGRID) [PMID 24797263]; NDUFS3 (BioGRID) [PMID 24797263]; NEDD1 (BioGRID) [PMID 35384245]; NEDD4 (IntAct/BioGRID) [PMID 19953087, 29455656, 33762435]; NEDD4L (BioGRID) [PMID 33762435]; NEK8 (BioGRID) [PMID 28065597]; NELL1 (IntAct/BioGRID) [PMID 24189400]; NEU1 (BioGRID) [PMID 35384245]; NF1 (BioGRID) [PMID 25754235, 28065597]; NF2 (IntAct/BioGRID) [PMID 25043298, 28205554, 35384245]; NFKBIB (IntAct/BioGRID) [PMID 35384245]; NFXL1 (IntAct/BioGRID) [PMID 35384245]; NGLY1 (BioGRID) [PMID 24797263, 25754235]; NHERF1 (HPRD) [PMID 16456542]; NIBAN2 (IntAct/BioGRID) [PMID 26721396, 35384245]; NISCH (IntAct/BioGRID) [PMID 35384245]; NLRP10 (BioGRID) [PMID 23956138].
EGFR interacts with NOL6 (BioGRID) [PMID 28065597]; NONO (BioGRID) [PMID 30725116]; NOSIP (BioGRID) [PMID 28065597]; NOTCH2 (IntAct/BioGRID) [PMID 35384245]; NPHP4 (BioGRID) [PMID 28065597]; NPM1 (IntAct/BioGRID) [PMID 24780295]; NQO2 (IntAct) [PMID 24189400]; NR3C1 (IntAct/BioGRID) [PMID 24658140, 25402006, 31980649]; NRAS (IntAct/BioGRID) [PMID 30194290]; NRG1 (IntAct/BioGRID) [PMID 7730382, 24658140, 25402006, 31980649]; NSF (BioGRID) [PMID 24797263]; NSUN2 (BioGRID) [PMID 24797263]; NSUN5 (BioGRID) [PMID 24797263]; NT5DC2 (BioGRID) [PMID 24797263]; NTHL1 (BioGRID) [PMID 28065597]; NTPCR (IntAct/BioGRID) [PMID 24797263, 35384245]; NTRK1 (BioGRID) [PMID 25921289]; NTRK2 (IntAct/BioGRID) [PMID 24658140, 25402006, 31980649]; NUBP2 (BioGRID) [PMID 24797263]; NUCKS1 (BioGRID) [PMID 28065597]; NUDCD3 (IntAct) [PMID 25036637]; NUMB (IntAct/BioGRID) [PMID 16273093, 25754235, 35384245]; NUMBL (IntAct/BioGRID) [PMID 16273093, 35384245]; NUP153 (BioGRID) [PMID 24797263]; NUP155 (IntAct/BioGRID) [PMID 35384245].
EGFR interacts with NUP188 (IntAct/BioGRID) [PMID 35384245]; NUP210 (IntAct/BioGRID) [PMID 35384245]; NUP85 (BioGRID) [PMID 23956138]; NUP93 (BioGRID) [PMID 23956138, 24797263, 25754235]; NUPR1 (BioGRID) [PMID 32780723]; NXF2 (BioGRID) [PMID 28065597]; NXF2B (BioGRID) [PMID 28065597]; OAT (BioGRID) [PMID 24797263]; OAZ1 (IntAct/BioGRID) [PMID 20029029, 31980649]; OCLN (IntAct/BioGRID) [PMID 34079125, 35384245]; OCRL (IntAct/BioGRID) [PMID 35384245]; OLFM1 (IntAct/BioGRID) [PMID 20029029, 31980649]; OPA1 (BioGRID) [PMID 24797263]; OR2F2 (BioGRID) [PMID 28065597]; OR2W3 (BioGRID) [PMID 28065597]; ORC5 (BioGRID) [PMID 24797263]; OS9 (IntAct/BioGRID) [PMID 23956138, 34591642, 35384245]; OSBP (BioGRID) [PMID 24797263]; OSMR (BioGRID) [PMID 27110918]; OTUD7B (BioGRID) [PMID 22179831]; OTULINL (BioGRID) [PMID 31056421]; OXSR1 (BioGRID) [PMID 24797263]; P3H1 (BioGRID) [PMID 28065597]; P4HB (BioGRID) [PMID 23956138]; PA2G4 (IntAct/BioGRID) [PMID 34591612].
EGFR interacts with PACSIN2 (IntAct/BioGRID) [PMID 35384245]; PAG1 (IntAct) [PMID 23866081]; PAGE3 (BioGRID) [PMID 28065597]; PAK1 (BIND/IntAct/BioGRID/HPRD) [PMID 10954714, 12522133, 24658140, 25402006, 31980649]; PAK2 (IntAct/BioGRID) [PMID 35384245]; PAK4 (BioGRID) [PMID 28065597]; PALM2AKAP2 (IntAct/BioGRID) [PMID 35384245]; PANK4 (BioGRID) [PMID 24797263]; PARD3 (IntAct/BioGRID) [PMID 35384245]; PARP1 (IntAct/BioGRID) [PMID 24780295, 28065597]; PATE1 (BioGRID) [PMID 33961781]; PC (BioGRID) [PMID 24797263]; PCDHB11 (IntAct/BioGRID) [PMID 28514442]; PCDHB3 (BioGRID) [PMID 33961781]; PCDHGA3 (BioGRID) [PMID 28065597]; PCM1 (BioGRID) [PMID 24658140, 25402006, 28460442]; PCNA (BioGRID) [PMID 17115032]; PCNX1 (BioGRID) [PMID 28065597]; PDAP1 (IntAct/BioGRID) [PMID 28065597, 34591642]; PDCD6IP (IntAct/BioGRID/HPRD) [PMID 12771190, 15456872, 15557335, 24658140, 25402006, 31980649]; PDE1C (BioGRID) [PMID 28065597]; PDGFRA (IntAct/BioGRID) [PMID 24658140, 25402006, 31980649]; PDGFRB (BioGRID/HPRD) [PMID 7531698, 9506992]; PDIA3 (BioGRID) [PMID 23956138]; PDK1 (BioGRID) [PMID 24797263].
EGFR interacts with PDK3 (IntAct/BioGRID) [PMID 20029029, 31980649]; PDP1 (BioGRID) [PMID 24486017]; PDS5A (BioGRID) [PMID 24797263]; PDXDC1 (BioGRID) [PMID 24797263]; PEAK1 (IntAct/BioGRID) [PMID 35384245]; PEAK3 (BioGRID) [PMID 35192416]; PELO (BioGRID) [PMID 24797263]; PEX19 (IntAct/BioGRID) [PMID 15657067, 23956138, 34591642]; PFDN1 (IntAct/BioGRID) [PMID 35384245]; PFKFB3 (IntAct/BioGRID) [PMID 24797263, 31980649]; PFKL (BioGRID) [PMID 23956138, 24797263]; PFKM (BioGRID) [PMID 24797263]; PFKP (BioGRID) [PMID 23956138, 24797263, 29677490]; PGRMC1 (BioGRID) [PMID 28065597]; PHGDH (BioGRID) [PMID 23956138]; PHLDA1 (IntAct/BioGRID) [PMID 23956138, 24189400]; PHLDB2 (IntAct) [PMID 34591642]; PHLPP1 (BioGRID) [PMID 33397691]; PICALM (IntAct/BioGRID) [PMID 22939629, 35384245]; PID1 (BioGRID) [PMID 28065597]; PIGS (BioGRID) [PMID 26344197]; PIK3C2A (IntAct/HPRD) [PMID 10805725]; PIK3C2B (IntAct/BioGRID/HPRD) [PMID 10805725, 11533253, 24658140, 25402006, 31959764, 31980649]; PIK3CA (BioGRID) [PMID 1845983, 8561895, 25754235, 28205554, 31959764]; PIK3CB (BioGRID) [PMID 23956138, 25754235, 31959764].
EGFR interacts with PIK3R1 (BIND/IntAct/BioGRID/HPRD) [PMID 1372092, 7499252, 7531698, 7797556, 8662998, 16230374 and 9 more]; PIK3R2 (BIND/IntAct/BioGRID/HPRD) [PMID 1334406, 11172806, 16273093, 19531499, 22973453, 23956138 and 6 more]; PIK3R3 (IntAct/BioGRID) [PMID 16273093, 22973453, 24658140, 25241761, 25402006, 31980649]; PIK3R4 (BioGRID) [PMID 31959764]; PIM1 (IntAct/BioGRID) [PMID 24658140, 25402006, 31980649]; PIN4 (IntAct/BioGRID) [PMID 20029029, 31980649]; PIP5K1A (BioGRID) [PMID 1845983]; PITPNA (HPRD) [PMID 7761838]; PKHD1 (BioGRID) [PMID 35384245]; PKIA (HPRD) [PMID 2434500]; PKM (IntAct) [PMID 24606918]; PKP2 (IntAct/BioGRID) [PMID 15657067, 35384245]; PKP3 (BioGRID) [PMID 25754235]; PLA2G2A (BioGRID) [PMID 28440478]; PLAA (BioGRID) [PMID 23956138]; PLCG1 (BIND/IntAct/BioGRID/HPRD) [PMID 2173144, 7693694, 7805859, 7993895, 9020117, 9207933 and 10 more]; PLCG2 (IntAct/BioGRID) [PMID 16273093, 22973453, 24658140, 25241761, 25402006, 31980649]; PLCH1 (IntAct) [PMID 20029029, 31980649]; PLD1 (HPRD) [PMID 11459228]; PLD2 (BIND/BioGRID/HPRD) [PMID 9837959]; PLD3 (BioGRID) [PMID 24797263]; PLEC (HPRD) [PMID 12577067]; PLEK2 (BioGRID) [PMID 31182136]; PLEKHA1 (IntAct/BioGRID) [PMID 35384245]; PLEKHA5 (IntAct/BioGRID) [PMID 35384245].
EGFR interacts with PLEKHA7 (BioGRID) [PMID 28065597]; PLK1 (BioGRID) [PMID 24797263]; PLOD1 (BioGRID) [PMID 35384245]; PLOD2 (BioGRID) [PMID 35384245]; PLS3 (BioGRID) [PMID 24797263]; PLSCR1 (BioGRID/HPRD) [PMID 12009895, 12871937]; PLVAP (BioGRID) [PMID 28065597]; PLXNB2 (BioGRID) [PMID 35384245]; PML (BioGRID) [PMID 23563092]; PMM2 (BioGRID) [PMID 28065597]; PNO1 (BioGRID) [PMID 24797263]; PNPLA2 (IntAct) [PMID 20029029, 31980649]; POGLUT2 (BioGRID) [PMID 35384245]; POLDIP2 (BioGRID) [PMID 24797263]; POLR2A (BioGRID) [PMID 28065597]; PON2 (IntAct/BioGRID) [PMID 24797263, 26186194, 28514442, 33961781]; PPARG (BioGRID) [PMID 26718225]; PPARGC1A (BioGRID) [PMID 23956138]; PPIB (BioGRID) [PMID 28065597]; PPM1A (IntAct/BioGRID) [PMID 28065597]; PPM1B (IntAct/BioGRID) [PMID 28065597]; PPM1F (BioGRID) [PMID 28065597]; PPP1R13B (IntAct/BioGRID) [PMID 35384245]; PPP2CB (IntAct/BioGRID) [PMID 24412244]; PPP2R1A (BioGRID) [PMID 23956138].
EGFR interacts with PPP2R1B (BioGRID) [PMID 23956138]; PPP2R2A (BioGRID) [PMID 23956138]; PPP2R3A (BioGRID) [PMID 19825976]; PPP2R5A (BioGRID) [PMID 23956138]; PPP2R5C (BioGRID) [PMID 23956138, 24797263]; PPP2R5E (BioGRID) [PMID 23956138]; PPP3CB (IntAct/BioGRID) [PMID 28065597]; PPP5C (IntAct/BioGRID) [PMID 20029029, 31980649]; PPP6C (BioGRID) [PMID 23956138]; PPP6R1 (BioGRID) [PMID 23956138]; PRCC (IntAct/BioGRID) [PMID 20029029, 31980649]; PRDX1 (IntAct/BioGRID) [PMID 18271526, 20029029, 23956138, 31980649]; PREP (BioGRID) [PMID 28065597]; PRICKLE1 (BioGRID) [PMID 28065597]; PRIM1 (BioGRID) [PMID 24797263]; PRKAA1 (BioGRID) [PMID 24797263]; PRKACA (BioGRID/HPRD) [PMID 9050991, 12589790]; PRKAG1 (BioGRID) [PMID 24797263]; PRKAR1A (BioGRID/HPRD) [PMID 9050991]; PRKAR1B (IntAct/BioGRID) [PMID 20029029, 31980649]; PRKCA (IntAct/BioGRID/HPRD) [PMID 12878187, 24658140, 25402006, 31980649, 32694521]; PRKCB (BioGRID) [PMID 9815893]; PRKCD (HPRD) [PMID 2987962]; PRKCE (IntAct/BioGRID) [PMID 24658140, 25402006, 31980649]; PRKCI (IntAct/BioGRID) [PMID 35384245].
EGFR interacts with PRKCZ (IntAct/BioGRID) [PMID 24658140, 25402006, 31980649]; PRKD1 (HPRD) [PMID 10523301]; PRKDC (IntAct/BioGRID) [PMID 16982765, 23178489, 23956138, 35384245]; PRKN (BioGRID) [PMID 25877876]; PRMT3 (BioGRID) [PMID 24797263]; PRR14 (BioGRID) [PMID 28065597]; PRSS42P (BioGRID) [PMID 28065597]; PSCA (BioGRID) [PMID 33961781]; PSMA3 (BioGRID) [PMID 28065597]; PSMA4 (BioGRID) [PMID 28065597]; PSMA7 (IntAct/BioGRID) [PMID 20029029, 31980649]; PSMD1 (BioGRID) [PMID 24797263]; PSMD10 (BioGRID) [PMID 23956138, 28065597]; PSMD2 (BioGRID) [PMID 23956138]; PSMD4 (IntAct/BioGRID) [PMID 20029029, 31980649]; PSPC1 (BioGRID) [PMID 24797263]; PSTPIP2 (IntAct/BioGRID) [PMID 35384245]; PTCH1 (IntAct/BioGRID) [PMID 26186194, 28514442, 33961781]; PTEN (BioGRID) [PMID 26531778, 34831026]; PTGDS (IntAct/BioGRID) [PMID 20029029, 31980649]; PTGES3 (BioGRID) [PMID 24797263]; PTK2 (BIND/IntAct/BioGRID/HPRD) [PMID 10806474, 11359909, 15657067, 20473329, 24658140, 25402006 and 1 more]; PTK2B (IntAct/BioGRID/HPRD) [PMID 10777553, 10980697, 15657067]; PTK6 (IntAct/BioGRID/HPRD) [PMID 8940083, 16273093, 22973453]; PTPN1 (IntAct/BioGRID/HPRD) [PMID 7693694, 8621392, 9050838, 9355745, 10889023, 18253097 and 5 more].
EGFR interacts with PTPN11 (BIND/IntAct/BioGRID/HPRD) [PMID 7588774, 7673163, 8959326, 9756944, 12270932, 12577067 and 8 more]; PTPN12 (IntAct/BioGRID) [PMID 20029029, 21376233, 24658140, 25402006, 28065597, 31980649]; PTPN13 (IntAct/BioGRID) [PMID 35384245]; PTPN18 (IntAct/BioGRID) [PMID 24658140, 25402006, 31980649]; PTPN2 (BioGRID/HPRD) [PMID 9488479, 11514572]; PTPN20 (BioGRID) [PMID 28065597]; PTPN22 (IntAct/BioGRID) [PMID 24658140, 25402006, 31980649]; PTPN23 (BioGRID) [PMID 23477725, 34761192]; PTPN6 (IntAct/BioGRID/HPRD) [PMID 7673163, 9733788, 22973453, 25187647, 28065597]; PTPN7 (IntAct/BioGRID) [PMID 28065597]; PTPRA (IntAct/BioGRID) [PMID 28065597, 31980649, 32062451]; PTPRB (IntAct/BioGRID) [PMID 8870675, 19167335, 28065597, 31980649]; PTPRC (IntAct) [PMID 19167335, 31980649]; PTPRD (IntAct/BioGRID) [PMID 24189400, 31980649]; PTPRE (IntAct) [PMID 31980649]; PTPRF (IntAct/BioGRID) [PMID 24189400, 24797263, 31980649]; PTPRG (IntAct) [PMID 25970784, 31980649]; PTPRH (IntAct/BioGRID) [PMID 28065597]; PTPRJ (IntAct/BioGRID/HPRD) [PMID 9115287, 19167335, 19836242]; PTPRK (IntAct/BioGRID) [PMID 26186194, 28514442, 33961781]; PTPRR (IntAct/BioGRID) [PMID 28065597]; PTPRS (HPRD) [PMID 10435588]; PTPRT (IntAct/BioGRID) [PMID 28065597]; PTPRU (BioGRID) [PMID 8870675]; PUM1 (BioGRID) [PMID 24797263].